Organism: Homo sapiens
Source: miEAA, miRTarBase mature

microRNAs (11):
- hsa-miR-124-3p
- hsa-miR-181c-5p
- hsa-miR-192-5p
- hsa-miR-203a-3p
- hsa-miR-215-5p
- hsa-miR-335-5p
- hsa-miR-376a-3p
- hsa-miR-376b-3p
- hsa-miR-431-5p
- hsa-miR-4635
- hsa-miR-513b-3p

microRNA set: IL7
